Organism: Homo sapiens
Source: miEAA, NPInter mature

microRNAs (23):
- hsa-miR-188-3p
- hsa-miR-664a-3p
- hsa-miR-100-5p
- hsa-miR-378c
- hsa-miR-378e
- hsa-miR-378h
- hsa-miR-19b-2-5p
- hsa-miR-378i
- hsa-miR-324-3p
- hsa-miR-422a
- hsa-miR-892a
- hsa-miR-378d
- hsa-miR-4328
- hsa-miR-597-5p
- hsa-miR-488-3p
- hsa-miR-19b-1-5p
- hsa-miR-141-3p
- hsa-miR-378b
- hsa-miR-615-3p
- hsa-miR-378a-3p
- hsa-miR-19a-3p
- hsa-miR-378f
- hsa-miR-103a-2-5p

microRNA set: RPL31
